# Ralbp1

Organism: Mus musculus
Source: miEAA, miRTarBase mature

microRNAs (2):
mmu-miR-19b-3p, mmu-miR-301b-3p
